Organism: Homo sapiens
Source: Harmonizome dataset GeneSigDB Published Gene Signatures
Set type: PubMedID
Association: gene-PubMedID associations by PubMedID of publication reporting gene signature
Measurement: association by data aggregation

Genes (1820):
AADAT, ABCB7, ABCC5, ABHD17C, ABHD6, ABI2, ABL2, ACADSB, ACBD5, ACD, ACE2, ACOT2, ACOX1, ACOX3, ACTL6B, ACTR1A, ACTR2, ACTR3, ACY1, ACYP1, ACYP2, ADAM17, ADAM8, ADAMTS6, ADAR,
ADD1, ADD3, ADGRG6, ADIPOR2, ADM, ADNP, ADPGK, ADRB2, AGAP3, AGBL5, AGPAT3, AGRN, AGT, AHNAK2, AHRR, AIG1, AIM2, AK2, AKAP13, AKR1A1, AKR1C4, ALB, ALDH18A1, ALDH1A1, ALDH3A2,
ALG12, ALKBH5, ALYREF, AMBP, AMZ2, ANGPTL4, ANKFY1, ANKRA2, ANKRD10, ANKRD30B, ANKRD37, ANKRD46, ANKRD53, ANKS1B, ANP32A, ANPEP, ANXA11, ANXA4, AOPEP, AP1S2, AP2B1, AP3M1, APC2, API5, APLN,
APOA1, APOC1, APOD, APOE, APOH, APOL2, APOL3, APOL6, APOOL, APP, ARCN1, ARFGEF1, ARHGAP17, ARHGAP21, ARHGEF10, ARHGEF12, ARHGEF9, ARL1, ARL3, ARL4C, ARL5A, ARL5B, ARL6IP1, ARL6IP6, ARMC7,
ARRDC3, ARRDC4, ASB2, ASGR1, ASIC1, ASRGL1, ATAD2, ATF3, ATF5, ATG12, ATOSB, ATP10D, ATP1B1, ATP2A2, ATP2C1, ATP6AP1, ATP6AP2, ATP6V1A, ATP6V1C1, ATP6V1G1, ATPAF1, AUH, AURKA, AURKB, AXIN2,
AZGP1, AZI2, B2M, B3GNT1, B3GNT5, B4GALT5, B4GALT6, BACH1, BACH2, BAG2, BAG3, BAG4, BAIAP2, BANF1, BANK1, BASP1, BATF2, BAZ1B, BBC3, BBS5, BBS9, BCAS4, BCL10, BCLAF1, BDKRB1,
BDNF, BET1L, BFSP1, BGLAP, BIRC2, BIRC3, BLCAP, BLM, BLZF1, BMF, BMPR2, BNIP3, BORA, BPNT2, BRCA1, BRCA2, BRD8, BTN3A3, BUB1, BUB3, C11orf24, C11ORF48, C12orf57, C18orf32, C1D,
C1orf116, C1orf56, C1QB, C1R, C1S, C2orf72, C3, C4A, C5, C5orf15, C5orf34, C6orf141, C9orf40, CA12, CAAP1, CACNB2, CAD, CALU, CANT1, CANX, CAP1, CAP2, CAPRIN2, CASP1, CASP6,
CASP7, CASP9, CAST, CATSPER1, CBX5, CCDC126, CCDC136, CCDC138, CCDC14, CCDC167, CCDC43, CCDC6, CCDC90B, CCL20, CCL26, CCM2L, CCN2, CCN3, CCNA2, CCNB1, CCNB2, CCND1, CCNE1, CCNE2, CCNJ,
CCNK, CCR1, CCT2, CCT4, CD44, CD46, CD47, CD58, CD59, CD69, CD83, CDC14B, CDC20, CDC25A, CDC25C, CDC42EP2, CDC42EP3, CDC42EP4, CDC42SE1, CDC42SE2, CDC7, CDCA7, CDCA8, CDH1, CDH11,
CDK17, CDK20, CDK2AP2, CDK5, CDK5RAP2, CDKL5, CDKN1A, CDKN3, CDR2, CDT1, CEACAM1, CEBPB, CEMIP2, CENPA, CENPE, CENPF, CENPH, CENPI, CENPL, CENPM, CENPN, CENPQ, CENPS, CENPT, CEP250,
CEP41, CEP43, CEP55, CEPT1, CERK, CERS6, CETN3, CFAP300, CFHR3, CFL2, CFLAR, CGGBP1, CGREF1, CHAF1A, CHST7, CHTF18, CITED4, CKAP4, CKS1B, CLASP2, CLCN6, CLCN7, CLDN1, CLDN11, CLDN12,
CLDN14, CLEC2B, CLEC7A, CLIC4, CLN5, CLSPN, CLTRN, CLU, CMAS, CMTM4, CMTM8, CNIH1, CNIH3, CNOT12, CNOT9, COBLL1, COCH, COL16A1, COL3A1, COL5A1, COL6A1, COL6A2, COLGALT2, COMMD10, COMMD4,
COMMD6, COPE, COPS5, COPS7B, COTL1, COX18, COX7A2, CPAP, CPNE8, CPS1, CPT1C, CREB3L2, CREB5, CREBL2, CRLF1, CRP, CRYZL1, CSE1L, CSF1, CSF1R, CSF2, CSMD1, CSTF3, CTBP2, CTH,
CTSB, CTSC, CTSV, CTTN, CUL3, CUL5, CXCL1, CXCL10, CXCL2, CXCL8, CYB561, CYB5A, CYB5R3, CYLD, CYP1B1, CYREN, CYRIB, DACH1, DAGLA, DAZAP2, DCK, DCUN1D1, DCUN1D3, DCUN1D5, DDHD2,
DDIT3, DDIT4, DDOST, DDX5, DDX59, DEAF1, DEPDC1, DEPDC1B, DEPP1, DGKD, DGKG, DHRS7B, DHRS9, DHX33, DHX36, DIDO1, DIO3, DIP2B, DIPK1A, DIS3L, DKC1, DLG2, DLL3, DLX2, DNAAF4,
DNAH2, DNAJA1, DNAJB11, DNAJB14, DNAJB4, DNAJB5, DNAJB6, DNAJB9, DNAJC3, DNAJC8, DNER, DNMT3A, DNMT3B, DPH3, DPH6, DPY19L4, DPYSL5, DROSHA, DSN1, DTL, DTWD1, DTYMK, DUS1L, DUSP3, DYNC2I1,
DYNC2I2, DYNLL2, DYNLT1, DYRK3, DZIP3, E2F2, E2F6, E2F8, EBNA1BP2, ECT2, EDEM1, EDF1, EDN1, EEF1A1, EEF1G, EFEMP1, EFHC1, EFHD2, EFNA5, EGLN1, EGR1, EGR2, EHD1, EHHADH, EIF1AX,
EIF2AK1, EIF2AK2, EIF2S1, EIF4A1, EIF4EBP2, EIF4ENIF1, EIF5, EIF5A2, ELF2, ELOVL4, ENO1, ENO2, ENOPH1, ENTPD4, ENTPD6, ENTPD7, EPAS1, EPB41L4B, EPB41L5, EPHA2, EPHA3, EPHA7, EPHB2, EPSTI1, ERGIC2,
ERMARD, ERRFI1, ESAM, ESCO2, ESM1, ESRRG, ETFB, ETS2, ETV4, EVC, EXO1, EXOSC8, EZH1, EZH2, F12, F2R, F2RL1, FAABTP, FABP1, FADS1, FAM107B, FAM120AOS, FAM131B, FAM13A, FAM204A,
FAM217B, FAM234B, FAM241A, FAM3C, FANCA, FANCD2, FANCE, FANCG, FANCI, FAS, FASN, FASTKD2, FAU, FBF1, FBL, FBRS, FBXL12, FBXL2, FBXO36, FCGR3A, FDX1, FGA, FGD6, FGF1, FGF5,
FGF7, FGFBP1, FGFRL1, FHL1, FIBP, FIRRM, FIS1, FKBP1A, FKBP5, FLCN, FLOT1, FLVCR2, FMN2, FN1, FN3KRP, FNDC3B, FOLR3, FOS, FOXM1, FOXN3, FOXO1, FOXQ1, FRMD4A, FRMD6, FRZB,
FSAF1, FTH1, FTHL17, FTL, FTMT, FUBP3, FUT1, FUT8, FYB1, FYTTD1, FZD4, FZD5, FZD6, FZD8, G0S2, GADD45A, GALK2, GALNT1, GALNT3, GAPDH, GART, GAS6, GATA6, GBA1, GBP2,
GBP3, GBP4, GBP5, GBX2, GC, GCHFR, GCN1, GCNT2, GCNT3, GDF15, GDI1, GDI2, GEM, GFM2, GFPT2, GGA2, GHR, GID4, GIT2, GJA1, GLB1, GLCE, GLG1, GLIS3, GLRX,
GLT8D1, GMPR, GNA13, GNAQ, GNAS, GNAZ, GNB1, GNL1, GNPAT, GNS, GPAM, GPATCH4, GPD2, GPR107, GPR180, GPR37, GPR87, GPRC5B, GPRC5C, GPX1, GRB10, GRB2, GRHPR, GRK5, GRK6,
GRM5, GRPEL2, GSPT1, GTF2B, GTF2H1, GTPBP1, GTSE1, GYG1, H2AJ, H2AX, H2AZ2, H4C13, H4C2, H4C3, H4C4, HASPIN, HBA1, HBG2, HCFC2, HCLS1, HDAC2, HEATR1, HERC5, HERC6, HERPUD1,
HERPUD2, HES1, HIRA, HIVEP1, HIVEP3, HK2, HLA-B, HLA-C, HLA-DQA1, HLA-E, HLA-F, HLA-G, HLA-H, HMBS, HMGA2, HMGB1, HMGB2, HMGB3, HMGCS1, HMMR, HMOX1, HOMER3, HOOK1, HOXA3, HOXA9,
HP, HPF1, HPRT1, HPSE, HRK, HROB, HS6ST2, HSBP1, HSD17B11, HSD17B2, HSD17B6, HSF2BP, HSP90B1, HSPA5, IARS1, ICAM1, ID2, IDI1, IDNK, IDS, IFI16, IFI44, IFIH1, IFIT5, IFITM1,
IFNB1, IFT57, IGF2R, IGFBP3, IGSF3, IK, IL15RA, IL1B, IL1RAP, IL1RAPL1, IL24, IL32, IL4I1, IL6, IL6R, IL6ST, ILDR2, IMPA2, IMPACT, IMPDH1, IMPDH2, INHBA, INHBB, INPP4B, INPP5F,
INPP5K, INSIG2, INTS5, IRF1, IRF2, IRF5, IRF6, ISG20, ISOC1, ITGA1, ITGA6, ITGB1, ITGB3BP, ITGB5, ITIH2, IZUMO4, JAK2, JARID2, JKAMP, JMJD4, JUN, JUNB, KCNAB2, KCNB1, KCNK1,
KCNQ1, KCTD1, KCTD10, KCTD2, KCTD8, KDM5A, KHK, KIAA0040, KIAA0513, KIAA1191, KIAA1217, KIF13A, KIF14, KIF15, KIF20A, KIF22, KIF23, KIF2C, KIF3A, KIF5B, KIF9, KIFC1, KITLG, KLC1, KLF4,
KLF6, KLHL2, KLHL20, KLHL21, KLHL4, KLHL42, KLHL7, KLHL9, KLK10, KLK3, KMO, KNL1, KNTC1, KPNA5, KRR1, KRT19, KRT34, KRTAP1-5, L3HYPDH, LAGE3, LAMA3, LAMB3, LAMC2, LAMP2, LAMP3,
LANCL1, LARP1, LARP6, LAT, LAT2, LBR, LDAF1, LDHA, LGALS3, LGALS8, LGMN, LHFPL6, LIFR, LIG3, LIMK1, LIN9, LIPA, LMNB1, LMO2, LMO4, LNPEP, LNPK, LOXL1, LPGAT1, LPXN,
LRATD1, LRFN3, LRP8, LRPAP1, LRRC20, LRRC8A, LSS, LTF, LUC7L2, LUM, LXN, LYRM2, LYSMD2, LYST, LZTFL1, MAEA, MAGEF1, MAIP1, MAL, MAL2, MALL, MALT1, MAN1A1, MAN1A2, MAN2B2,
MANSC1, MAP1B, MAP2, MAP2K1, MAP2K6, MAP3K13, MAP3K14, MAP3K3, MAP4K4, MAP7, MAP7D2, MAPK1, MAPK6, MARCHF2, MARCHF4, MARCKS, MAT2B, MATCAP1, MATN2, MATN3, MATR3, MAX, MBTPS1, MCL1, MCM10,
MCM2, MCM4, MCM7, MCM8, MCU, MCUB, MDC1, ME1, MECP2, MED22, MEIS2, MESP1, MEST, METAP1D, METTL17, METTL9, MFAP1, MFSD1, MGAT2, MGAT3, MGLL, MIA3, MIF4GD, MIGA1, MILR1,
MLLT11, MMAA, MMP13, MMP3, MMP7, MOB3C, MORF4L1, MOSPD1, MOXD1, MPZL1, MRAS, MREG, MRPL1, MRPL11, MRPL50, MRPS18B, MRPS24, MRPS25, MRPS30, MSI1, MSMB, MSRA, MT1A, MT1B, MT1E,
MT1G, MT1M, MT1X, MT2A, MTFR2, MTIF3, MTMR4, MTMR6, MUC5AC, MUTYH, MVP, MX1, MX2, MXD1, MXI1, MXRA7, MYADM, MYB, MYBBP1A, MYBL1, MYD88, MYH9, MYO1E, N4BP1, N4BP3,
NADK, NAP1L5, NAPB, NASP, NAV3, NAXE, NBL1, NBN, NBR1, NCAPD2, NCAPD3, NCF2, NCK1, NCOA3, NCOA4, NDC1, NDC80, NDE1, NDEL1, NDRG1, NDUFA12, NDUFB10, NDUFB11, NDUFB5, NDUFV2,
NEBL, NECTIN3, NEFL, NEIL3, NEK2, NEK6, NEK9, NELFE, NEURL1, NEXN, NFAT5, NFE2, NFE2L1, NFIB, NFKBIA, NFKBIE, NFU1, NFYA, NHP2, NIBAN2, NIN, NINJ1, NIPAL3, NIPSNAP1, NIPSNAP2,
NIPSNAP3A, NLE1, NLRP3, NMI, NMRK1, NMT1, NNMT, NOC3L, NOG, NOL3, NOL4L, NPL, NPM2, NPTX1, NR1D1, NR1H3, NR2F2, NR3C2, NREP, NRP1, NRXN3, NSD2, NSMCE2, NSMF, NT5DC2,
NT5E, NTN4, NUAK1, NUDT1, NUDT21, NUF2, NUP155, NUP210, NUP43, NUP62, NUP88, NUP98, NUTF2, NXPE3, NXT1, NXT2, OAS1, OAS3, OASL, OAZ2, OCEL1, ODF2, OGT, OIP5, OLFM1,
OMA1, OPA1, OPTN, ORM1, OSGEP, OSGEPL1, OSGIN2, OSTM1, OTULINL, OVOL1, OVOL2, OXCT1, OXSR1, OXTR, P4HA1, P4HA2, P4HB, PABIR2, PABPC1, PABPC5, PACSIN1, PACSIN2, PAFAH1B1, PAGR1, PAH,
PAIP2B, PAK2, PAK6, PALS1, PAM, PAPLN, PAPOLA, PAPOLG, PAQR3, PAQR5, PAQR7, PARP12, PARP14, PARP8, PARPBP, PATJ, PBK, PBX1, PBX3, PBXIP1, PCDH18, PCDH20, PCDH7, PCDH9, PCK2,
PCLAF, PCMTD2, PCYOX1L, PDCD2L, PDE4DIP, PDGFRA, PDHA1, PDHX, PDK1, PDSS2, PDZD11, PDZD8, PDZRN3, PDZRN4, PEA15, PEBP1, PEX19, PFKFB2, PFKFB4, PHC1, PHF11, PHLDA2, PHLDB2, PHTF1, PI3,
PIGM, PIGP, PIH1D1, PIK3CA, PIK3CB, PIMREG, PIP4K2A, PIP4P2, PITX1, PJA2, PKD1, PKIA, PKIB, PLA1A, PLA2G4A, PLA2G7, PLAAT2, PLAGL1, PLAT, PLCXD1, PLEKHA3, PLEKHA4, PLK1, PLK2, PLOD2,
PLPP1, PLPP6, PLSCR1, PLXNA1, PMAIP1, PMF1, PML, PNMA1, PNO1, PNPT1, PNRC1, PODXL, POFUT4, POLD1, POLK, POLR2G, POMGNT2, PON2, POP4, PORCN, POT1, PPARG, PPFIA4, PPIC, PPIF,
PPM1A, PPM1B, PPP1CB, PPP1CC, PPP1R26, PPP1R35, PPP1R3F, PPP2CA, PPP2R2A, PPP2R5A, PPP2R5B, PPP3CB, PPP3CC, PPT2, PRC1, PRDX1, PREB, PRIM1, PRKAB2, PRKCE, PRKX, PRMT1, PRMT2IP, PRNP, PROP1,
PRPF40A, PRPS2, PRPSAP1, PRR11, PRRG1, PRSS35, PRUNE1, PSEN2, PSKH1, PSMB4, PSMB8, PSMB9, PSMC5, PSMD5, PSME2, PSMF1, PSPH, PTBP1, PTBP2, PTGES, PTGES3, PTGFR, PTGS2, PTK2, PTMA,
PTP4A2, PTPN1, PTPRF, PTPRR, PTPRZ1, PTTG1, PTTG2, PTX3, PURB, PUS7, PWP2, PXDN, PXK, PYCR3, QDPR, QKI, QSOX1, RAB13, RAB24, RAB27B, RAB31, RAB8B, RABEP1, RABEPK, RABGGTB,
RAC1, RAD18, RAD51, RAD51AP1, RAD51C, RAD54B, RAD54L, RAMAC, RANBP3, RAP2A, RASGRP3, RASSF2, RASSF5, RBBP5, RBBP6, RBFOX2, RBM11, RBM12, RBM25, RBM38, RBM8A, RBMS3, RBPJ, RBSN, RC3H1,
RCN2, RCVRN, REC8, RECK, RECQL4, REEP3, REEP4, RELN, RER1, RESF1, RETSAT, REV3L, RFC4, RFC5, RFNG, RFWD3, RGL1, RGL3, RGS20, RGS4, RHBDL2, RHOC, RHOU, RIF1, RIMKLA,
RIPK2, RIPPLY3, RLF, RMDN1, RMI1, RMI2, RNASEH2A, RND3, RNF167, RNF182, RNF185, RNF2, RNF7, RNMT, ROBO1, ROBO4, ROCK2, ROR1, RORA, RP2, RPA3, RPAIN, RPAP1, RPL13, RPL13A,
RPL15, RPL18, RPL19, RPL27, RPL34, RPL35A, RPL38, RPL39L, RPL41, RPL5, RPL7A, RPL9, RPN2, RPS10, RPS11, RPS13, RPS15A, RPS18, RPS27A, RPS3, RPS4X, RPS5, RPS6, RPS6KA3, RPS6KA4,
RPS6KA5, RRAD, RRAGA, RRBP1, RRM2, RRP1B, RTCA, RTP4, RUNX2, RYR3, S100A4, S100A6, SAA1, SAE1, SAFB, SAMD9, SAMD9L, SAMM50, SAP18, SAR1A, SASS6, SAT1, SAYSD1, SBNO1, SCARB1,
SCARB2, SCHIP1, SCP2, SDHAF3, SEC22A, SEC22C, SEC24C, SEC24D, SECISBP2, SECTM1, SEL1L3, SELENOW, SEMA3A, SEMA4A, SEMA5A, SEMA7A, SERPINA1, SERPINA3, SERPINB1, SERPINB2, SERPINB7, SERPINE1, SERPINE2, SERPINI1, SERTAD2,
SERTAD4, SET, SETMAR, SF3B2, SFTPC, SGPL1, SGPP1, SGTB, SH2D5, SHANK2, SHMT1, SIDT1, SIRPA, SLC12A2, SLC12A5, SLC13A5, SLC16A2, SLC16A3, SLC16A4, SLC16A7, SLC16A9, SLC1A3, SLC20A2, SLC22A4, SLC22A5,
SLC22A7, SLC25A11, SLC25A36, SLC25A43, SLC26A2, SLC27A2, SLC29A1, SLC2A1, SLC2A4RG, SLC30A5, SLC31A2, SLC35B2, SLC35H1, SLC38A5, SLC39A13, SLC39A7, SLC41A2, SLC44A1, SLC44A2, SLC45A3, SLC48A1, SLC4A4, SLC4A7, SLC52A3, SLC71A1,
SLC7A1, SLC7A11, SLC9B2, SLC9D1, SLCO3A1, SLIT2, SMAD1, SMAD4, SMC3, SMC4, SMCO4, SMIM15, SMIM7, SMIM8, SMYD3, SNAP23, SNAPC5, SNHG8, SNRPB, SNU13, SNX21, SOAT1, SOCS1, SOCS5, SOD2,
SOD3, SORCS2, SP100, SP140, SP3, SP5, SPA17, SPAG1, SPAG5, SPAG9, SPAST, SPC25, SPG7, SPHAR, SPHK1, SPIN3, SPINK1, SPINK6, SPINT1, SPOCK2, SPON2, SPSB1, SPTLC1, SPTSSA, SQOR,
SQSTM1, SRBD1, SRD5A1, SRF, SRP72, SRPRB, SS18, SSBP2, SSPN, SSRP1, SSX2IP, ST3GAL6, ST6GAL2, ST8SIA2, STAT1, STAT2, STC2, STEAP2, STIL, STIP1, STK40, STOM, STS, STT3B, STX3,
STX6, STX7, STYK1, SUB1, SUSD4, SVBP, SVEP1, SWI5, SYNE1, SYNE2, SYNE3, SYNGR3, SYNJ2BP, SYPL1, SYTL2, TACC3, TANK, TAP1, TAPBP, TARBP2, TASP1, TBC1D19, TBC1D31, TBC1D8B, TBL1X,
TBL1XR1, TBL1Y, TBP, TBXAS1, TCAIM, TCEAL1, TCERG1, TCF19, TCF20, TCF4, TCF7, TCF7L2, TCOF1, TDRD7, TDRKH, TEDC1, TELO2, TENT5A, TESMIN, TET3, TEX30, TFAM, TFDP1, TFG, TFPI2,
TFRC, TGFB1I1, TGFB3, TGFBI, TGFBR2, TGM2, TGOLN2, THADA, THAP10, THAP2, THAP5, THBS1, THEMIS2, THOP1, THSD1, THYN1, TICRR, TIMELESS, TIMM10, TIMP1, TJP1, TK2, TLE4, TLK1, TLR2,
TLR3, TM2D3, TM4SF1, TMBIM1, TMC4, TMC8, TMCC1, TMED10, TMEM106B, TMEM109, TMEM121, TMEM127, TMEM129, TMEM131, TMEM132A, TMEM140, TMEM143, TMEM14C, TMEM154, TMEM177, TMEM242, TMEM255A, TMEM256, TMEM260, TMEM35A,
TMEM38B, TMEM41A, TMEM41B, TMEM45A, TMEM63B, TMEM64, TMEM97, TMEM9B, TMPO, TMTC2, TNC, TNFAIP3, TNFRSF19, TNFSF10, TNIP2, TNS1, TOM1, TOMM22, TOMM6, TOP2A, TOPBP1, TP53BP2, TPBG, TPCN1, TPGS2,
TPI1, TPM1, TRA2A, TRAF1, TRAF3IP2, TRAIP, TREX2, TRHDE, TRIM13, TRIM14, TRIM21, TRIM22, TRIM23, TRIM25, TRIM28, TRIM33, TRIM37, TRIM4, TRIM47, TRIM6, TRMT5, TRNT1, TROAP, TRPC1, TRPT1,
TSC1, TSC22D2, TSN, TSPAN2, TSPAN3, TSPAN6, TSPAN8, TSPAN9, TTC19, TTC39C, TTC7B, TTF2, TTK, TUBB2A, TUBB2B, TUBGCP3, TWF2, TXN2, TXNIP, TYMS, TYMSOS, UAP1, UBALD1, UBE2B, UBE2C,
UBE2E2, UBE2I, UBE2L6, UBE2Q2, UBE2S, UBE4B, UBFD1, UBL3, UBP1, UCHL3, UMPS, URB1-DT, USB1, USP11, USP12, USP15, USP18, USP24, USP36, USP37, USP41P, USP42, USP6, UST, UTP18,
VAMP4, VAPA, VASN, VAV2, VCP, VDAC2, VEGFA, VEGFC, VEZT, VGLL4, VPS26A, VPS26B, VPS35, WARS1, WBP1L, WDFY1, WDHD1, WDR1, WDR26, WDR27, WDR33, WDR4, WDR41, WDR5, WDR5B,
WDR76, WDR77, WDR89, WEE1, WFDC3, WNK4, WNT4, WSB2, WWC2, WWP1, XAF1, XK, XKR8, XPO6, XRCC1, XRCC4, XRN1, YAF2, YIPF4, YIPF5, YKT6, YOD1, YTHDF1, YWHAH, YWHAQ,
YWHAZ, YY1, ZBED4, ZBTB1, ZBTB34, ZBTB44, ZBTB47, ZC3HAV1, ZCCHC2, ZDHHC13, ZDHHC16, ZDHHC21, ZDHHC3, ZEB1, ZFAND1, ZFAND2A, ZFHX4, ZFP36L1, ZFP36L2, ZFTRAF1, ZFYVE21, ZHX1, ZMYM2, ZMYND19, ZNF121,
ZNF165, ZNF177, ZNF185, ZNF302, ZNF334, ZNF365, ZNF395, ZNF430, ZNF544, ZNF586, ZNF587, ZNF654, ZNF680, ZNF704, ZNF721, ZNF784, ZNFX1, ZSCAN32, ZWILCH, ZWINT

Gene set: 17724462-TableS2
Study: PMID:17724462
Link: http://genesigdb.org/genesigdb/signaturedetail.jsp?signatureId=17724462-TableS2
